Organism: Homo sapiens
Source: ChEA3, ARCHS4 co-expression library
Content: the 300 genes whose expression follows the factor's most closely across public RNA-seq samples

Co-expressed genes (300):
IGHV1OR21-1, FAM197Y4, FOXD4L1, RAB1B, NUCB1, SRSF3, GNB2, RAB5C, MORF4L1, RIF1, ZNF451, TLE5, PRKACA, GRINA, RO60, ENAH, STMN1, ATP6V0C, SDF4, TMEM259, CXADR, SRP9, CTDNEP1, FOXD4L4, MINK1,
BCLAF1, MAP2K2, FOXD4L5, GNAI2, ZNF770, PRKCSH, MRPL42, FAM197Y3, ARHGDIA, CORO1B, OAZ1, HDAC2, CAPNS1, MARCKS, AKT1, ANXA11, PRPF40A, HELLS, N4BP2, LRP10, TBL1XR1, ZNF292, RB1CC1, FNBP1L, DNM2,
FBRS, CFL1, ABHD17A, PPP6R1, CBX5, CAPZB, RAP1GDS1, PNPLA6, PKN1, PPP1R12C, SZRD1, SMARCAD1, PPP1R9B, ZYX, PHIP, ZNF865, NELFB, PTBP2, BAG6, BPTF, OGFR, CHMP4B, RPL28, CAPN1, SOX4,
VMA21, MGAT4B, EIF4E, ARID2, RAB35, PFN1, ZBTB7B, WNK3, BTBD2, ZNF286A, WBP2, TMED9, GSK3A, ZNF678, TFE3, BTF3L4, CSNK1A1, CCDC138, SRSF6, PTPA, PDS5B, MOGS, GPBP1, ATRX, MGA,
CD81, SMC3, TCERG1, SCAF1, PGAP6, FUBP1, NAA15, TRAF7, FER, DNAJC5, APH1A, SLC38A10, ARPC1B, WDTC1, CIC, ANAPC2, PCBP1, INPPL1, TNFRSF1A, MAP7D1, LASP1, MVP, CENPB, SOX11, ARF3,
EFHD2, UPF1, ZMIZ2, U2AF2, CSK, MAP3K11, INF2, PFKL, QSER1, CD151, GSTA4, PPDPF, LMF2, EML3, PTPN23, TAGLN2, CLPTM1, CALM2, LRP6, SHPRH, TIGD1, RANBP17, PCM1, PPP1CB, PITPNM1,
MTF2, PLEKHM2, ACADVL, CEP170, LRRC40, PPP1R12A, SBNO2, SUGT1, RNF167, ERF, ATXN7L3, CLCN7, JMJD1C, CHD1, KLF16, P4HB, INO80E, LAMP1, MGAT1, BRCA2, U2SURP, LIN7C, ZNF254, GNB1, CSNK1G2,
PPIL4, SCYL1, WDR1, VBP1, EPN1, PXN, AKAP9, SLC2A4RG, CYBA, RXRA, GRK2, SH3BP5L, HAUS6, EHBP1L1, SART1, RANBP2, SMN1, NREP, GANAB, NOP53, ETNK1, PIP5K1C, NAE1, LCOR, RPS6KA4,
MMS22L, TPR, IMPDH1, SNRNP70, GAA, SBNO1, MLLT1, NUP155, SRSF10, ZNF518A, ITPK1, ATN1, DCUN1D1, TGFB1, TAOK2, NFYB, GPATCH2L, MBOAT7, SH3GL1, ISY1-RAB43, BRWD1, NAPA, BAX, MXD4, RPS9,
USP33, PCNX3, TBC1D9B, ARAP1, GNAI3, ATAD5, SINHCAF, RAB11B, MAPK6, ZNF92, DPYSL2, BDP1, ARHGAP5, DRAP1, GIPC1, TRIM8, FURIN, PTPRG, ZFAND3, MARK2, AEBP2, PLXNB2, REV3L, TMEM33, PPIP5K2,
STAT6, TSC22D4, NACC1, DCAF15, SH3GLB2, GRN, TPD52L2, FLII, CDC42BPA, SORBS3, SH3BP1, ERGIC1, MAPK1IP1L, TIA1, INTS1, G2E3, MED25, UBE2M, MLLT11, PRPF19, DPP7, ZNF566, ESRRA, CCDC90B, AKT1S1,
ZDHHC8, MORF4L2, SUMO1, TYK2, THOC2, VASP, CDIPT, TMTC3, CANT1, ZNF708, TP53BP1, ZNF195, ZNF460, MTRNR2L12, TULP4, IFT81, XRCC5, ZFAND6, DNAJB2, CIZ1, PUS7L, KDM5B, DNAJA1, PACS1, MSH6

Transcription factor: ZNF644 (zinc finger protein 644)
